Organism: Homo sapiens
Source: miEAA, NPInter mature

microRNAs (6):
hsa-miR-186-3p, hsa-miR-22-3p, hsa-miR-452-3p, hsa-miR-4676-3p, hsa-miR-491-3p, hsa-miR-892c-3p

microRNA set: NONHSAG051427
